Organism: Mus musculus
Source: miEAA, GO Annotations indirect mature

microRNAs (86):
mmu-let-7b-5p mmu-miR-106a-5p mmu-miR-106b-5p mmu-miR-1192 mmu-miR-1195 mmu-miR-1199-5p mmu-miR-122-5p mmu-miR-124-3p mmu-miR-124-5p mmu-miR-125b-1-3p mmu-miR-1264-3p mmu-miR-130a-3p mmu-miR-136-5p mmu-miR-141-3p mmu-miR-145a-5p mmu-miR-146a-5p mmu-miR-146b-5p mmu-miR-148a-3p mmu-miR-148b-3p mmu-miR-149-5p mmu-miR-152-3p mmu-miR-15a-5p mmu-miR-17-5p mmu-miR-181a-5p mmu-miR-182-5p
mmu-miR-1894-3p mmu-miR-196a-5p mmu-miR-196b-5p mmu-miR-199a-5p mmu-miR-19a-3p mmu-miR-19b-3p mmu-miR-200a-3p mmu-miR-200b-3p mmu-miR-200c-3p mmu-miR-20a-5p mmu-miR-2136 mmu-miR-223-3p mmu-miR-23a-3p mmu-miR-23b-3p mmu-miR-24-3p mmu-miR-26a-5p mmu-miR-27a-3p mmu-miR-27b-3p mmu-miR-297a-5p mmu-miR-298-5p mmu-miR-301b-3p mmu-miR-3065-5p mmu-miR-3082-5p mmu-miR-3089-5p mmu-miR-30e-5p
mmu-miR-31-5p mmu-miR-324-3p mmu-miR-329-3p mmu-miR-335-3p mmu-miR-338-3p mmu-miR-340-5p mmu-miR-362-3p mmu-miR-370-3p mmu-miR-425-5p mmu-miR-466d-5p mmu-miR-466f-3p mmu-miR-466i-3p mmu-miR-466i-5p mmu-miR-466k mmu-miR-466l-3p mmu-miR-466l-5p mmu-miR-466q mmu-miR-467f mmu-miR-494-3p mmu-miR-495-3p mmu-miR-503-5p mmu-miR-5122 mmu-miR-5135 mmu-miR-541-5p mmu-miR-615-5p
mmu-miR-669c-3p mmu-miR-684 mmu-miR-686 mmu-miR-700-3p mmu-miR-709 mmu-miR-712-5p mmu-miR-758-3p mmu-miR-7b-5p mmu-miR-9-5p mmu-miR-92a-3p mmu-miR-93-5p

microRNA set: outflow tract septum morphogenesis (GO:0003148)
